Set: cecum
Species: Homo sapiens
Database: Harmonizome dataset TISSUES Experimental Tissue Protein Expression Evidence Scores
Description: The first part of the large intestine, forming a dilated pouch into which open the ileum, colon, and appendix vermiformis. (BRENDA Tissue and Enzyme Source Ontology, BTO_0000166)
Set type: tissue
Association: protein-tissue associations by integrating evidence from experimental studies
Measurement: association by data aggregation

Genes (641):
IGKV1-5, NPM1, HSPA8, PTMAP7, NPR3, TMSB4XP4, FUS, H1-4, COL1A1, RPL4, RPL37, RPL41, RPS2, EEF1A1, RPS9, JUNB, HLA-DRA, MT-ATP8, LCP1, IGHA1, UBC, UBB, C3, ACTB, DDX17,
RPL13A, TMSB4X, RPL18, RPL13, RPL10, CST3, GPA33, CCL21, CD74, TOMM20, TAGLN, IFITM2, B2M, HLA-B, JCHAIN, RPS16, NUCLEOLIN, EEF2, RPS11, RPS5, RAMAC, NOXO1, SON, PIGR, SF3B3,
IFITM3, PDIA3, SRSF5, ATP6V0E1, FRMD8, IER2, ARHGDIA, ARHGDIB, PDZD9, NF1, AKAP1, KRT20, SRP14, C17orf58, CAPNS1, SLC25A3, NHP2, KPNB1, CD163, MUC2, SRSF6, LCE1D, LDHA, RAD23A, TRAP1,
SEPTIN1, SEPTIN2, PTMS, CD6, SARAF, CD5, CSRP1, SRMS, ARHGEF1, LDHB, COX4I1, TMEM176B, GCDH, CLU, CHAMP1, ACTG1, ACTG2, ZNF207, RPS15A, CUTA, IFITM1, LAPTM5, CFL1, INHBB, PHB2,
SLC35B2, ARRDC3, TPM4, TPM3, TPM2, TPM1, PNRC2, GAPDH, EIF4G2, RPL38, RPL39, RPL36, RPL34, RPL35, EVL, RPL32, RPL30, HIF1A, CA13, SERPINF1, S100A9, S100A8, EIF1, S100A4, S100A6,
PMS2P1, LUM, IFI6, RPS3A, KIF23, NAMPTP1, PFDN5, HMGN2, PLP2, MDM2, CD63, CD68, ATF4, GPI, BHLHE40, CNN1, CNN2, SH3BGRL3, OLFM4, APEX1, HEXIM1, TNC, MSN, PNISR, LILRB5,
KSR1, CDC42, VEZF1, RPLP2, RPLP1, RPLP0, NUP210L, HLA-DPB1, RPL27A, RPL23A, BSG, TSC22D3, PPP1R8, CXCL8, NDUFA8, H2BC14, H2BC12, SDCBP, SCAF8, RBM3, COA3, ALYREF, TGFBI, CORO1A, YWHAZ,
TOB1, CCL2, NFKBIA, TAF10, CCN1, C1QC, LY6E, SERPINA1, THBS1, DSTN, FCMR, HSP90AA1, HSPA5, HSPA9, HNRNPDL, FOXC1, RPS4X, VASP, SLC25A6, SLC25A5, RPS27A, CCND2, PPP1CA, NUCB1, ARPC3,
ARPC2, ARPC5, H2AC21, SFPQ, WBP11, PRG1, LTB, LTF, IQGAP1, TUBA4A, PCCB, ATP6V1G2, AIMP2, MYC, USP48, RPS7, SRGN, DUSP6, DUSP1, ACTA2, SPCS2, LDB1, LIN9, TPT1, MYH9,
APLP2, PRRC2C, C1GALT1, TYROBP, GPX3, EIF4B, RPL10A, MYO5B, AKNA, SF3B1, RPS6, ALDOA, RPS3, RPS8, RPSA, TAPBP, RPL29, RPL28, RPL24, RPL27, RPL26, RPL21, RPL23, COL3A1, APOBEC3C,
CEACAM5, CREBBP, STAT3, SPAG7, UCP2, VIP, COX6B1, RAB11B, MRFAP1, PARK7, VIM, AP2M1, MAF, CSDE1, ARF3, ARF1, ARF6, CD48, CD44, ARGLU1, CKB, ARHGAP4, EIF4A2, EIF4A1, HBA2,
AHNAK, RPL36A, NDUFS7, RBBP4, TENT4A, NAMPT, COX7C, GNAI2, RPS13, RPS12, RPS17, RPS15, RPS14, RPS19, RPS18, PTPRC, CD79A, TMSB4XP8, FAU, HNRNPA2B1, PCBP2, PCBP1, TRIR, LSP1, SPARCL1,
CNOT1, STK24, LENG8, PSME1, TAGLN2, PABPC1, POLD1, SERBP1, SAA1, MON1A, A2M, SF3A1, HSP90AB1, PTP4A2, PA2G4, POLR2E, POLR2A, ZIC3, MIR1244-1, RPL15, RPL11, RPL19, SAT1, NSF, F8A2,
PLEKHA7, SYVN1, MYH11, ADAR, AP3B2, MAP7, CCL19, RAB5C, COX6C, OGT, HCLS1, RPS26, RPS27, RPS24, RPS25, RPS23, RPS20, RPS21, RPS28, RPS29, TMBIM6, WDR1, COX6A1, SOD2, DSC2,
HLA-DQA2, XBP1, TRAPPC1, MUC4, COPS5, UGDH, DYNLL1, EGR1, DNASE1L1, COL1A2, COL6A2, NSA2, DDX24, CAPZA1, RPL37A, FOS, MS4A1, SNX32, KRTCAP2, MAB21L2, RPL6, RPL5, RPL3, RPL7, ITM2B,
KLF2, PTPRCAP, VPS52, EDF1, ECH1, CDHR5, NOP53, HSPA1A, PTGIR, LAPTM4A, CXCR4, MAT2A, RPL9, RPL8, SSR2, SSR4, PGK1, OXA1L, OS9, HNRNPK, HNRNPM, HNRNPC, HNRNPD, CD52, CD53,
CD59, SERINC3, TPSB2, OAZ1, EEF1G, EEF1D, RACK1, MKNK2, ITGA5, MGP, TIMP1, C4B, FTL, PLA2G2A, BACC1, REG1A, HLA-G, ACTN1, ACTN4, TRMT112, SLA, KCTD12, TUBA1C, TUBA1B, TUBA1A,
CALR, GBX2, DENND2D, CFD, VMP1, CALM2, CALM1, RPL36AL, PECR, NPC2, FCER1G, BTG1, PSMB4, SELENOF, RPL12, ENO1, MCL1, RPL17P9, RPL18A, PCNP, DCN, TLE5, CD247, LYZ, SYNGR2,
RPL7A, TSPYL1, CDH17, CNBP, AGAP4, YWHAE, RPSA2, PPIB, PPIA, NAA50, TG, SRSF11, ITGB1, HNRNPL, GOLGB1, GLUL, UBA1, RGS1, RGS2, CD27, IFI30, CD24, H1-5, YBX1, UBA52,
HNRNPA0, HNRNPA1, TPI1, CTSH, CTSB, CTSC, CTSD, CTSZ, CTSS, GADD45B, FTH1, CD81, NXF1, RPL35A, PFN1, IL32, CALD1, RAB7A, HNRNPH1, ZFP36, TMEM87A, EIF4EBP2, SPARC, CIRBP, PRDX1,
CD37, CSNK2B, CEBPD, FXYD5, ANXA5, ANXA1, ARL6IP5, ARL6IP1, PRKAR1A, BTF3, NNMT, SLC34A2, CCNI, GSTP1, PSG11, CAPZB, HMGB1, EIF3H, EIF3L, EIF3M, EIF3E, INPP5D, RBM8A, RHOC, RHOA,
NR2F1, RAC1, LGALS3, LGALS1, LGALS4, CAP1, ZFP36L1, ZFP36L2, IL6ST, HSP90B1, LIMD2, HLA-DRB4, FN1, GNAS, SLC44A2, C1S, C1R, ACTR3, RAC2, HLA-DPA1, RBFOX2, TLN1, RPL31, COTL1, NR4A1,
RBM39, P4HB, GABARAP, IGLC1, TNFSF4, MYL6, MYL9, MYLK, ATP5MC2, SPN, GRN, ATP1A1, ACTR2, EIF3C, S100A11, BRD2, VIL1, SRRM2, H3-3B, H3-3A, FDCSP, ATP5F1A, CITED2, LMNA, MARCKS,
APOD, APOE, LGALS3BP, ACADVL, MRPS22, DES, ATP5ME, PAGR1, CLIC1, S100A10, DQX1, UBL5, FLNA, PRKCSH, MT2A, TUBB, UBE2L3, NOL4L, ZC3H18, PSAP, PNN, IGFBP7, IGFBP4, IGFBP5, PMS2P5,
TXNIP, ME2, ATP5F1B, ATP5F1D, ANKRD36, DDX5, HLA-C, HLA-E, ATP5MF, SF1, NAE1, MMP2, JUN, WARS1, PURA, FGF17, DAZAP2, PKM, H3-4, MMUT, ATP6V0C, PTGDS, CSF3R, KRT10, KRT19,
CMTM2, CYBA, ARHGAP45, FCN1, HSPB1, FOSB, ARFGEF2, KARS1, PRPF8, TMSB10, TRIM28, MYL12B, MYL12A, NAP1L1, CANX, LAMP1
